GO term: regulation of intestinal lipid absorption
Species: Canis lupus familiaris
Database: Gene Ontology annotations
Description: Any process that modulates the frequency, rate or extent of intestinal lipid absorption.
Identifier: GO:1904729
Parent terms: is a regulation of intestinal absorption
Regulates: regulates intestinal lipid absorption
Child terms with annotated genes: regulation of intestinal cholesterol absorption (5); negative regulation of intestinal lipid absorption (2); positive regulation of intestinal lipid absorption (3)
Aspect: biological process
Evidence codes: IEA electronic annotation; ISS sequence or structural similarity

Genes annotated directly (3):
- ENPP7 (ectonucleotide pyrophosphatase/phosphodiesterase 7): involved in, IEA
- CLDN2 (claudin 2): involved in, IEA; ISS
- CLDN15 (claudin 15): involved in, IEA

Further genes annotated to more specific terms (4):
SOAT2, ABCG8, LPCAT3, ABCG5
